# splenic artery aneurysm

Organism: Homo sapiens
Source: Harmonizome dataset DISEASES Text-mining Gene-Disease Association Evidence Scores
Set type: disease
Association: gene-disease associations from automated text-mining of biomedical literature
Measurement: association by text-mining

Genes (10):
SAA1, ATP8B1, APCS, CD163, NF1, CD68, HBA1, F8, F3, HBA2
